Organism: Homo sapiens
Source: ChEA3 tissue library, urinary
Content: genes co-expressed with the factor in samples of this tissue

Co-expressed genes (300):
ZBTB45, HOXA1, RP11-274B21.12, OGFOD2, WDR24, PELI3, ADAD2, IGHE, C6orf47, RPTOR, RAB1B, PPP2R2D, TMEM102, JRK, TRIOBP, NUTM2A, TDH, ZNF839, ZBTB45P1, GARIN4, TEPSIN, RP11-403F21.4, MROH1, E2F4, ZNRF2P2,
RIOX1, AF011889.5, RP11-81A22.5, NEURL4, NUTM2B, HCAR2, SPNS1, MBLAC1, ZBTB32, SH3BP1, ALDH3B1, CTD-2116N17.1, NUTM2D, RP11-27I1.4, BMS1P3, FAM86HP, RAB43, RP11-15H20.8, RP11-697N18.3, RP11-574K11.31, PDPK2P, BEND3P3, OR2C3, KRTAP5-2, AC213203.1,
CSPG4P10, ALX3, PFN1P4, CYP4F29P, RP11-77K12.5, WASHC2FP, TIRAP, BAHD1, C20orf204, PTCHD3P1, TSSK1B, NAA60, MANEAL, BTNL10P, AP002884.2, KCNK4, RP11-478C6.2, RP11-104G3.2, MIPEPP3, RP11-419C5.2, TGFBR3L, KDM8, IDSP1, SMURF2P1, ZNF316,
AC130709.1, RP11-458D21.5, CCDC192, STRIP1, ENPP7P1, RP11-123K3.4, GLUD1P3, RP11-508N22.9, RP11-146B14.1, RP4-614O4.11, IQCH, RP11-244K5.6, RP11-505K9.4, DCST1, FAM187B2P, BMS1P7, AC005779.2, CTD-2313N18.7, NRN1L, LINC00431, RP11-295P9.13, RP11-23J9.7, FAM86FP, DEFB109D, LGALS9DP,
ZNF710, HCG27, RP1-302G2.5, FAM110A, RP11-763B22.3, RP11-885B4.2, PPP1R2P1, PFN1P3, PFN1P8, RP11-402G3.5, RP11-403P17.5, RP11-382B18.5, RP11-236F9.2, AC245100.1, OR52H2P, SIGLEC22P, CATSPERZ, SMURF1, PARP4P3, AC241585.1, RP11-369J21.13, RP11-402G3.3, RAB40AL, TBC1D26, RAET1G,
AC090958.5, GALNT2, RP11-55J15.2, GFER, RP5-937E21.8, FAM238A, RP11-403I13.9, SPDYE18, GS1-259H13.13, ZNF705A, CTD-2285G11.1, SPTLC1P1, TMEM191A, DEFB109B, FAM90A2P, H3P4, RP11-141C7.5, AC131097.4, MRPL35P3, CTC-295J13.3, AGAP10P, BMS1P21, RPL23AP53, RP11-96L14.7, SPDYE1,
ANTXRLP1, ARSLP1, MRPS31P4, RP11-193F5.4, XX-FW81066F1.2, ZNF705EP, TRGV2, GHRL, RP11-506K19.1, PKD1L3, PGBD4P3, IFNWP19, ZNF137P, RP11-303G3.6, RP11-474N8.9, ARMC5, TRGV1, SULT1A3, LA16C-306E5.2, RP11-266K4.1, TSTD3P, CROCCP2, RP11-404P21.9, PRMT2IP, OR2A1,
BMS1P4, PDXDC1, RP11-73B2.6, AC018804.6, CTXN2, FAM90A1, GPR79P, MICE, CRAMP1, RP11-301M17.1, AC055876.1, RP11-407P15.1, SERGEF, SLX1A, NKAPP1, RP11-472I20.5, RP11-343C2.9, RP3-465N24.5, AC016582.2, HCG22, ANOS2P, RP11-586K12.13, PFN1P6, HSFY2, RP11-98L12.2,
RFPL1, SUGT1P1, GOLGA8M, OR52V1P, TAS2R12P, RP11-274B21.2, RPSAP41, HNRNPA1P7, RPL23AP51, GUCY2C, RP11-727A23.1, CCDC183, ORAI3, AC093724.2, AC243587.1, HMGN2P5, ZNRF2P1, SDHAP1, RAB40A, CYP2G1P, TEX12, RP11-727A23.8, RP11-84A14.6, CC2D2B, KCNIP2,
AC023908.1, ZNF57, TEX21P, XXBAC-BPG181B23.6, BMS1P2, CCL27, ADAM20P1, RPS10P2, HMGN2P28, MISFA, RP11-58C22.1, RP11-1221G12.2, MBL1P, OR5AH1P, RP11-12A20.11, RP11-134G8.6, C14orf180, RP11-23J9.6, RPS21P4, CH17-13I23.3, PRSS51, IFITM4P, TPTE2P3, PDPK1, OR5BK1P,
KCTD13, RP11-723O4.3, THTPA, NUP210P3, ZNF341, INHCAP, ZNF205, RP11-274B21.13, RPL13AP7, RP11-119D9.4, PARGP1, GLUD1P2, ESRRAP2, ADAM21, RP11-69H7.2, RP11-106M3.2, RP1-37E16.12, AGAP14P, POM121L9P, OR5E1P, CTD-2666L21.1, VENTXP6, DEFB109A, AC007272.3, RP11-157L3.6,
REP15, HNRNPA1P62, ZNF337, RP13-33H18.1, SPDYE2B, TMEM191B, SRP54-AS1, CD99P1, AC007875.2, HMGN2P35, RP11-1223D19.2, AC010547.9, ATE1OSP, FADD, GCSHP3, RP11-119F19.4, AP000304.12, OR6E1P, ULK4P2, LMO7DN, FDPSP7, RP11-551L14.8, RP11-145E5.5, PHF24, RPL23AP64

Transcription factor: ZFP41 (ZFP41 zinc finger protein)
